Apocrine hidrocystoma
Homo sapiens, Human Phenotype Ontology gene annotations

A cystic lesions that forms a benign tumor of an apocrine sweat gland.

Identifier: HP:0031454
Parent terms: is a Skin appendage neoplasm

Genes with this phenotype in their diseases (1):
- WNT10A (Wnt family member 10A): Schopf-Schulz-Passarge syndrome (OMIM:224750)
